Organism: Danio rerio
Source: Alliance of Genome Resources disease annotations
Evidence codes: IEA electronic annotation

Associated genes (6):
- mmp2 (matrix metallopeptidase 2): marker via orthology, IEA based on MMP2 (Hsa)
- mmp9 (matrix metallopeptidase 9): marker via orthology, IEA based on MMP9 (Hsa)
- si:ch211-114c12.5 (si:ch211-114c12.5): implicated via orthology, IEA based on MEFV (Hsa)
- si:ch73-54f23.4 (si:ch73-54f23.4): implicated via orthology, IEA based on MEFV (Hsa)
- si:dkey-219e21.2 (si:dkey-219e21.2): implicated via orthology, IEA based on MEFV (Hsa)
- zgc:194990 (zgc:194990): implicated via orthology, IEA based on MEFV (Hsa)

Disease: Sweet syndrome
A skin disease that is characterized by sudden onset of well defined tender plaques or nodules accompanied by fever, arthralgias, ocular inflammation, headaches and, rarely, oral or genital lesions.
Identifier: DOID:0080746
Synonyms: acute febrile neutrophilic dermatosis; AFND; Gomm-Button disease; PAAND; pyrin-associated autoinflammatory disease; SS
Parent terms: is a allergic disease; is a syndrome; is a Erythema
